hsa-miR-106b
Homo sapiens, Harmonizome dataset TargetScan Predicted Conserved microRNA Targets

Link: http://www.targetscan.org/cgi-bin/targetscan/vert_70/targetscan.cgi?mirg=hsa-miR-106b
Set type: microRNA
Association: target gene-microRNA associations predicted using conserved miRNA seed sequences
Measurement: association by computational motif search

Genes (1211):
TRAPPC14, BTG3, PTHLH, EPHA4, FBXO48, DORIP1, FJX1, DDHD1, PKD2, ZNFX1, FZD3, SEMA7A, PTPN4, UEVLD, MASTL, SSH2, CENPQ, ZFYVE26, ATG16L1, KIF23, SGTB, CRY2, HAUS8, DENND5B, TAOK3,
CCL1, STRIP2, ANKRD29, EMSY, ZFYVE9, FGD4, GPR6, ISM2, E2F5, ZBTB18, PRRG1, RAB11FIP5, RSRP1, TRIP11, UNC80, LAMA3, HSPA8, ANO6, DUSP2, SEMA4B, PTPDC1, JPT1, NKIRAS1, ADGRD1, RASL11B,
ARL1, MKNK2, RNF128, ZNF148, TNFRSF21, PFKP, SLAIN2, HBP1, FBXL5, CHRM2, ATL3, PPP1R3B, PGM2L1, EZH1, DERL2, VSX1, CD69, CEP97, TGFBR2, LYST, TP73, FRMD6, IRF9, CAPRIN2, DDIAS,
HSPA6, RGMB, PLEKHA3, NIN, NPLOC4, TRIM3, COX7A2L, TNKS2, PDCD1LG2, ITGB8, OSM, URI1, FYCO1, ABHD5, ANKRD9, MFN2, FAM117B, BAMBI, NABP1, ST8SIA2, MINK1, ETV1, ATP1A2, PBX3, COQ2,
ARHGEF10, HECTD2, NAGK, DOCK4, KMT2A, MARCHF4, TRIM36, SLC46A3, PPP3R1, MIMS1, ENPP5, TAOK2, AHNAK, ZNF597, CDC37L1, SACS, GUCY1A1, XRN1, RASD1, RGMA, FAM13C, SLC22A23, FAM219B, NRIP3, ZFPM2,
POLR3G, REST, VANGL1, ARHGAP26, RUFY2, MYCN, MED12L, EGLN3, GNB5, CALD1, SLC25A27, APCDD1, RHOC, MAP3K2, BTBD10, ZFAND4, TRPV6, CROT, SLC16A6, GPR137C, MARCHF8, PTGR3, SH2D5, LIMA1, TCF7L1,
SIK1, CCNG2, OXR1, PRR15, C2CD2, TRIP10, L3MBTL3, ST6GALNAC3, HOXB13, PPP1R21, RSRC2, ZNF652, CEP120, CTSA, ANKRD52, AP2B1, DRD1, TMEM64, JAK1, TRAPPC10, EREG, KPNA2, PTPN3, PLS1, VASH2,
MAP3K5, LHX6, SSH1, FNDC3A, RASSF2, CMTR2, STC1, CRIPT, RPS6KA5, BRMS1L, SNX8, LRCH1, DSG4, NIBAN1, BNIP2, FGD5, HLF, ARHGAP1, ARID4B, ZNF25, SAMD12, SRGAP1, FBXO21, F3, TRIM37,
NUP35, SLC2A4, USP3, MCL1, OSR1, EFCAB14, SOS1, PEX5L, P2RX4, ATAD2, HEG1, ZNF2, GAB1, PKD1, USP31, PURB, SYTL4, HMBOX1, CDC23, MOSMO, MAP3K9, VLDLR, ZBTB33, KMT2B, OSBPL5,
TTC39C, WFS1, ATXN7L1, DEDD, ZBTB9, STK17B, CD274, SMOC2, SMOC1, TIMM17A, WDR37, MBD2, ITFG1, EXPH5, GNS, ANKRD50, SRSF12, FIBIN, SLC29A2, DYNC1LI2, PDGFRA, RAPGEF4, GABPB1, BNIP3L, ZFYVE16,
KAT2B, ABCA1, KIAA1191, U2SURP, ZNF236, NR2C1, SLC16A9, QKI, USP28, UNK, CNOT7, GNPDA2, STYX, ZBTB21, ST6GALNAC6, PAPOLB, ZC3H7B, UBE2J1, IGSF10, NTN4, RRM2, EGR2, TGFB1I1, DAB2, TMEM131L,
TBC1D17, ULK1, TXNIP, F2R, PTGDR, ZXDA, AMER2, SLITRK2, TMX3, EGLN1, NRSN1, NR4A2, ITPRIPL2, SINHCAF, B3GALT2, UCP3, LRRC55, TMEM100, ZNF800, PPARA, SERP1, USP24, BAHD1, CFL2, FOXL2,
GOSR1, TANC1, TRIM66, PAK5, ANKIB1, CXCL14, ARID4A, MSMO1, C2orf69, ARHGAP12, PAPOLA, C9orf40, OTUD1, CC2D1A, HPS5, CPEB3, DLGAP1, LRRC20, AEN, TAGAP, NRP2, PBK, SALL1, MAT2B, FRZB,
TWF1, ZNF532, SAR1B, DNAJB6, TOPORS, SUCO, CORO2B, RETREG2, ERC1, MMP24, ELK3, CXCL8, MIDN, CDC40, TSG101, ASF1A, MAPRE3, SLC33A1, KLF11, RRAGD, MEX3D, PRR16, BMPR2, PAFAH2, RBL1,
GMCL1, NCOA3, ARHGAP42, CAMTA1, ADAM9, MKRN1, DNAJC16, LAPTM4A, SYNE1, ZNF367, KPNA3, PIP4K2A, SLITRK3, NPAS2, UBC, NCKAP5, CAMK2N2, IQSEC1, FAT4, NCEH1, HAS2, RAP2C, CASP2, ZDHHC1, ZDHHC8,
PPP1R15B, CAPN15, MORF4L1, TLCD3A, SORL1, SASH1, SOCS6, AFG1L, DIP2A, GRAMD1A, UBE2Q2, SSX2IP, CEP128, EPHA5, FCHO2, SMAD7, LDLR, CYBB, ZNF217, LAMP5, IQSEC2, ORMDL3, MAP3K8, CCDC71L, STK38,
DPYSL2, MYO1D, PGBD5, POLQ, KLHL28, CANT1, PDE3B, CNN1, JRKL, PLAGL2, ARHGEF3, SOX4, HECA, HABP4, ATG2B, GIGYF1, RBMS2, TBC1D10C, TBC1D15, CNOT12, STK11, EFCAB5, RSBN1, NPAT, TMCC1,
ZHX2, NEURL1B, NPAS3, TAFA1, KLHL20, TET1, FGF5, TSHZ3, AGFG2, RNF6, TUSC2, UBE2W, KCNJ8, IRAK4, KIAA1671, POPDC1, NANOS1, TMEM25, ARAP2, GOLGA1, PKNOX1, ZNF280B, BICD2, ZFP3, SLC41A1,
UXS1, SLC17A7, CSNK1G1, CDCA7, ENTPD4, FBXO39, KIAA0513, ACBD5, HS3ST5, SLC40A1, RORC, KIF26B, NEDD4L, KLHL22, ARHGEF28, INTS6, FNDC3B, LPGAT1, MTURN, PIKFYVE, MFAP3L, HIF1A, TIAM1, ZDHHC9, RAB10,
RELL1, ERI1, METAP1, FRMD4B, PLEKHA8, TMEM168, SRCIN1, TRIM8, THRA, MAP3K12, SAMTOR, ANKRD13C, DDX5, REEP3, GIT2, RAPGEFL1, ZSCAN20, PLSCR4, ORAI1, DCUN1D3, SQSTM1, SNX9, RACGAP1, ZNF512B, TPRG1L,
BCL11B, NBL1, GABBR1, SCD5, ZC3H12C, MICOS10-NBL1, PHC3, WDFY3, MMP2, AKTIP, GALNT10, MYNN, NR4A3, CEP57, CHD5, TMEM123, CIT, EIF4G2, NOL4, SIKE1, LMO3, TMEM245, FOXQ1, DMTF1, ST3GAL1,
KIF5A, NDEL1, TMUB2, LDLRAD3, PFN2, SLC45A4, TMBIM6, PSD, RPA2, EIF5A2, TIMP2, TP53INP1, UBASH3A, STK33, QTMAN, PKN2, RPS6KA6, ARHGEF18, CRCT1, CASP7, RAB12, DCBLD2, ISM1, COL4A1, MECP2,
KLF10, TXLNA, FBXW11, SRPK2, USP6, FAM13A, STAT3, PPP6C, INO80, TMEM50B, FOXJ2, RAB22A, ERICH3, RND3, IPO7, MAP3K1, DPYSL5, TMEM127, SLC39A6, TNFSF11, GBF1, NBEA, MAPRE1, PLEKHG1, ERBB3,
RUNDC1, NHLRC3, YTHDF3, SOCS7, TBC1D9, CSGALNACT1, DUSP8, NHSL3, RBM20, MAPK1, FASTK, KLF3, BCL6B, FBXO31, PITPNA, PIP4K2C, USP32, LIMK1, LRIG1, TMEM167A, FGF4, CENPO, FOXJ3, ATG14, ARHGEF7,
SNX21, FURIN, BHLHE41, UBXN2A, BTBD7, UNKL, DENND10, PAM, SLC4A4, NEK9, RASGEF1A, LYSMD3, RASL12, SNX16, CHD9, MCC, RPS6KA1, ELK4, TNFAIP1, NR2C2, NCOR1, ZBTB44, CCSER2, DPF3, ELAVL2,
TLE4, PHTF2, RBL2, HMGB3, LHX8, SCN1A, POU6F1, UBE3C, SMAD5, NEUROG1, PAFAH1B2, SOBP, PPP6R2, TET3, FAM199X, CYBRD1, SUMF1, IKZF4, HYCC2, GCC2, CRK, RPS6KA2, KMT2C, LASP1, ZBTB6,
MICAL3, S1PR1, TSPAN9, KRT81, YPEL4, PXYLP1, MAPK9, RAB5B, DCAF8, ZNF362, CHAF1A, RAPH1, CRIM1, ARHGEF11, FOXA1, SCN2A, TNRC6B, ZBTB4, TGOLN2, MYT1L, LRP1B, RABEP1, PGP, BBX, MCM3,
VPS13C, EPB41L5, RAPGEF5, FXR1, EPHA7, PTPN21, CEP170, FAM117A, ARL4C, RNF38, CDKN1A, GLIS3, USP53, ABCG4, SPOPL, COL4A3, NTRK3, WEE1, PTPRD, CLIP4, TBL1X, TBX3, FRMD4A, ANKFY1, RIMKLA,
SYAP1, SMAD6, OCRL, WDFY2, USP37, ADRA1B, UPF3A, GPD2, TACC1, LDLRAP1, SEPTIN2, TRPS1, E2F1, PPP2R2A, ZBTB7A, DYNLT5, MAP7, SLC11A1, RIMS2, KCNMA1, MAP3K11, APP, ATXN1L, DNAJB9, RBM15B,
WAC, RHO, RNF2, HP1BP3, NKX3-2, CUL3, B4GALT6, PRR14L, DPP3, ZNF70, ITGA4, FOXF1, CDH24, CHIC1, ZFP91, ICMT, PPP6R3, RETREG3, GID4, AJUBA, ZBTB14, PLCB1, BNC2, PANK3, KIF3B,
BICRAL, SS18L1, EPHB4, TRIM44, SFMBT1, ANKRD12, SFXN5, FAM3C, EHD3, YOD1, TOLLIP, RB1CC1, CCNT2, MRTFB, AHRR, RAPGEF2, FAT2, LRP8, BECN1, ARL4A, UBQLN4, DAPK2, FBXL3, SLC24A2, RBSN,
SLC49A4, FNBP1L, NEUROG2, ZSCAN25, SLC39A9, MED17, RNF13, GGCX, SRGAP3, EIF4H, IL25, PKIA, SHOC2, EEA1, JCAD, PFKFB3, SEMA5A, FAM131B, ZNF202, PTEN, TVP23B, CAPRIN1, SCAMP5, PLA2G6, KLHL12,
KLHL15, CYP26B1, PHF1, SMURF1, TBC1D8B, WASF3, SIRT7, GPR137B, CX3CL1, PLEKHO2, JAZF1, MARS1, MPDZ, SCAMP2, ACSL4, CNNM3, FAIM2, SIPA1L3, RORA, CMPK1, PLEKHM1, TNRC6C, FGD1, IRF1, PTP4A2,
CCND2, ATG7, XRRA1, UBASH3B, RGL1, GABBR2, MTMR2, PHLPP2, CSRNP3, ZNF704, MYF5, TBC1D20, HCN4, NAA30, ELOA, WIPF2, TRIOBP, OTUD3, ILDR1, HOOK3, CERS6, ACTR1A, ZNF385A, VEGFA, TSC22D2,
FMNL3, ATG2A, MAP3K14, SPART, CLUH, APBB2, NHS, CELSR2, CDC25A, ACAP2, YES1, JOSD1, SPTY2D1, FBXO41, AGO1, TP53INP2, BMP2, RAB11FIP4, ZFTA, DNAJC27, OGA, PTBP1, AMPD3, TET2, MAP3K3,
DENND6A, PCBP2, FBXO28, SLC36A1, EEIG1, FZD7, STX6, RYBP, PTGFRN, RUNX3, ITCH, UBFD1, ZNF697, MBD5, PANX2, TVP23C, CRAMP1, FBXO10, KDM2A, CAMTA2, SULF1, CACUL1, NBEAL1, GMNC, ACVR1B,
NHLH1, CCDC25, AKAP11, LITAF, ADAR, CREBRF, SH3BP5, DMRTA2, MAPK4, PREX1, M6PR, ALDH1A3, VCL, MARCHF6, CLOCK, C3orf38, ALX4, BCL2L11, TAPT1, TADA2B, RB1, PAFAH1B1, GXYLT1, TENM1, PRDM12,
PARD6B, AP3D1, MTMR3, DENND11, TAL1, CABLES1, CITED4, ADIPOR2, SYNM, SLC7A2, MSL1, SLC6A9, RAD23B, FAM168A, MIER2, EFNB1, LRP4, RARB, MYLIP, PSEN1, EFNB2, MBTPS1, ZBTB41, ZBTB43, DNM2,
NKX2-2, CMTM4, SYNRG, MGLL, PCDHAC2, PCDHAC1, PCDHA10, PCDHA11, PCDHA12, PCDHA13, FAF2, CIC, AKT3, ZRANB1, PCDHA2, PCDHA3, PCDHA1, PCDHA6, PCDHA7, PCDHA4, PCDHA5, PCDHA8, PCDHA9, VASP, RLIM,
FLT1, PDLIM5, COL19A1, SKI, PHAF1, DEF8, CREB1, PLAG1, UBE2QL1, HS2ST1, NUFIP2, SMAD4, ZFY, PPP2CA, CCND1, YPEL2, IPMK, SPRED1, HAPSTR1, FGF12, SESN2, PLXNA1, RBMS1, PHF6, MAST3,
SP8, SV2B, TPPP, CNOT6L, PCMTD1, SIRPA, UBR5, MTSS2, ADAMTS5, CRTC3, STXBP5, GAREM1, ZMYM2, ANKRD33B, SOWAHC, TNRC6A, FSTL4, ITPKB, A1CF, TNS1, NIBAN2, SYT7, OSTM1, RUBCN, FZD4,
IRF2BP2, KCNK10, ANKH, PRDM2, ATOH8, USP54, IL17RD, SLC24A4, HMGA2, TCF4, ARSJ, PTPRO, SH3PXD2A, POU2F1, MYCL, FEM1C, BCR, PRDM10, TNFAIP3, SNTB2, SLC9A2, CCNJ, AFF1, SLC30A3, DLC1,
FOXK2, IP6K1, RPS6KA4, LCOR, KDM6B, TAOK1, SHANK2, TRABD2B, PEAK1, LYPD6, CYLD, MARCHF1, KLF12, PHIP, CNGB3, PCYT1B, UTP25, PIK3R1, TTC9, YPEL1, SAMD8, MID1, UHMK1, PLCXD3, NAPEPLD,
GLDN, WNK3, GATAD2B, ADAMTSL2, WNK1, PRRG4, DOK6, USP46, NAV2, ENTREP2, CYB561D1, PPARGC1B, PTPRJ, DNAL1, ABL2, ERO1B, PRKACB, PPP2R3A, ZNF618, EPB41, TENT5C, DYRK1A, SEMA4G, NFAT5, RPS6KA3,
AAK1, MTF1, DIP2C, ZBTB8A, SCML2, APPL1, CREB5, E2F2, CADM2, C6orf120, RNF4, GRHL2, RCOR1, MBNL3, ATP2B2, PPM1A, MARK4, GPC6, RASSF3, ZBTB47, NFIB, PDK3, LIF, VAV2, KCNJ10,
NEUROD2, DSTYK, ST8SIA3, RUNX1, MYO5B, WWC2, IL6ST, CTDSPL2, DLGAP2, NACC2, EGR3, FHIP2A, GDA, CDK6, SNRK, AEBP2, BCL2L2, ZIC1, ASH1L, AK4, SLC1A2, NSD2, SLC4A7, MAPK1IP1L, FRS2,
MXD1, TTPAL, PTGER3, SLC30A7, REPS2, SCRT2, ZNF862, ITPR2, ABHD2, USP13, PPARD, MLLT6, SLC25A36, AFF2, RAB8B, SETD7, LUZP1, TSHZ2, RAB11FIP1, AFF4, PRRX1, SLC5A3, RAPGEF1, USF3, AKAP13,
PDPR, XIAP, PGAP1, SPRY4, E2F3, MKLN1, SLC48A1, MAP3K13, IGF2BP1, SERTAD2, AFG2A, TMTC1, MIER3, MCF2L, TANC2, CELF2, GDF11, C3orf70, ARHGAP35, ATXN1, FAT3, TMEM135, VAPA, ATP11A, THRB,
HDAC4, KPNA4, WDR82, KIAA0232, SYNCRIP, CCDC50, PURA, XYLT1, ZMAT3, INO80D, SENP5
